# absent rhombomere 5

Organism: Mus musculus
Source: Mouse Genome Informatics, Mammalian Phenotype annotations of single-gene genotypes

absence of the fifth transiently divided segment of the developing rhombencephalon; rhombomeres are lineage restricted, express different genes from one another, and adopt different developmental fates; rhombomeres are numbered in caudal to rostral order

Genes whose perturbation gives this phenotype (1):
- Egr2 (early growth response 2): Egr2<tm1Grid>/Egr2<tm1Grid> PMID:8224839; Egr2<tm1Pch>/Egr2<tm1Pch> PMID:9102308; Egr2<tm1.1Jchn>/Egr2<+> PMID:12575949

Identifier: MP:0012803
Parent terms: is a abnormal rhombomere 5 morphology
